GO term: positive regulation of stem cell proliferation
Species: Drosophila melanogaster
Database: Gene Ontology annotations
Description: Any process that activates or increases the frequency, rate or extent of stem cell proliferation.
Identifier: GO:2000648
Parent terms: is a positive regulation of cell population proliferation; is a regulation of stem cell proliferation
Regulates: positively regulates stem cell proliferation
Aspect: biological process
Evidence codes: IMP mutant phenotype

Genes annotated directly (9):
- Rgl (Ral guanine nucleotide dissociation stimulator-like): involved in, IMP PMID:34096503
- wg (wingless): involved in, IMP PMID:25267296
- mtd (mustard): involved in, IMP PMID:23781070
- mir-ban (bantam): involved in, IMP PMID:24262985
- RalGPS (Ral GEF with PH domain and SH3 binding motif): involved in, IMP PMID:34096503
- brm (brahma): involved in, IMP PMID:24137538
- lin-28 (lin-28): involved in, IMP PMID:26487778; IMP PMID:29212015
- GEFmeso (Guanine nucleotide exchange factor in mesoderm): involved in, IMP PMID:34096503
- Rala (Ras-like protein A): involved in, IMP PMID:34096503
